# EGF-domain serine glucosyltransferase activity

Organism: Mus musculus
Source: Gene Ontology annotations
Aspect: molecular function
Evidence codes: EXP inferred from experiment; IEA electronic annotation; ISO sequence orthology; ISS sequence or structural similarity

Catalysis of the reaction: UDP-alpha-D-glucose + [protein with EGF-like domain]-L-serine = UDP + [protein with EGF-like domain]-3-O-(beta-D-glucosyl)-L-serine.

Genes annotated directly (3):
- Poglut1 (protein O-glucosyltransferase 1): enables, EXP PMID:21949356; EXP PMID:26496195; IEA; ISO
- Poglut2 (protein O-glucosyltransferase 2): enables, ISS; IEA; ISO
- Poglut3 (protein O-glucosyltransferase 3): enables, ISS; IEA; ISO

Identifier: GO:0140561
Parent terms: is a UDP-glucosyltransferase activity
